Relations of Homo sapiens CTR9 in curated interaction databases, through Pathway Commons

CTR9 interacts with ACACA (BioGRID) [PMID 24981860]; ACP3 (HPRD) [PMID 15174051]; ACSS2 (IntAct/BioGRID) [PMID 26496610]; ACTBL2 (IntAct/BioGRID) [PMID 26496610]; AFF4 (IntAct/BioGRID) [PMID 26496610]; AGO2 (BioGRID) [PMID 26902284]; AGO4 (BioGRID) [PMID 33961781]; AKR7A2 (IntAct/BioGRID) [PMID 26496610]; ALDH3B1 (IntAct/BioGRID) [PMID 26496610]; ANLN (BioGRID) [PMID 33961781]; ANO3 (IntAct/BioGRID) [PMID 26496610]; APBA3 (IntAct/BioGRID) [PMID 28514442, 33961781]; APOA1 (HPRD) [PMID 15174051]; APOL1 (HPRD) [PMID 15174051]; AR (IntAct/BioGRID) [PMID 33640491]; ARHGAP26 (IntAct/BioGRID) [PMID 27173435]; ASH2L (DIP) [PMID 19136632]; ATF1 (BioGRID) [PMID 29884807, 35271311]; ATP9A (IntAct/BioGRID) [PMID 26496610]; BAZ1B (HPRD) [PMID 15174051]; BEX1 (BioGRID) [PMID 33961781]; BIRC3 (BioGRID) [PMID 30948266]; BLK (HPRD) [PMID 8636124]; BMX (IntAct/BioGRID) [PMID 31980649]; BRD4 (BioGRID) [PMID 32416067, 33567268].
CTR9 interacts with C3 (HPRD) [PMID 15174051]; C9orf78 (BioGRID) [PMID 35241646]; CCNK (IntAct/DIP) [PMID 26659056]; CCNT1 (IntAct/DIP/BioGRID) [PMID 26496610, 26659056]; CDC73 (IntAct/DIP/BioGRID/HPRD) [PMID 15632063, 15923622, 16024656, 18469135, 19136632, 20178742 and 14 more]; CDK11A (BioGRID) [PMID 26344197, 36736316]; CDK11B (BioGRID) [PMID 36736316]; CDK12 (DIP) [PMID 26659056]; CDK7 (IntAct/BioGRID) [PMID 29568061]; CDK8 (IntAct/BioGRID) [PMID 29568061]; CDK9 (IntAct/DIP/BioGRID) [PMID 24981860, 26496610, 26659056]; CETN2 (IntAct/BioGRID) [PMID 26496610]; CHD1 (BioGRID) [PMID 26344197]; CHD2 (BioGRID) [PMID 26344197]; CHD3 (BioGRID) [PMID 28977666]; CHD4 (BioGRID) [PMID 28977666]; CIAO1 (BioGRID) [PMID 23891004]; CIT (BioGRID) [PMID 31586073]; CNTNAP2 (IntAct/BioGRID/HPRD) [PMID 12421765]; COG3 (BioGRID) [PMID 22863883]; COIL (BioGRID) [PMID 34079125]; CPSF1 (DIP) [PMID 19136632]; CPSF2 (DIP) [PMID 19136632]; CPSF3 (DIP) [PMID 19136632]; CPSF6 (BioGRID) [PMID 35271311].
CTR9 interacts with CSNK1G2 (IntAct/BioGRID) [PMID 32707033]; CSNK2A1 (BioGRID) [PMID 22939629, 36736316]; CSNK2A2 (BioGRID) [PMID 36736316]; CSNK2A3 (BioGRID) [PMID 36736316]; CSNK2B (BioGRID) [PMID 33961781, 35271311]; CSTF2 (DIP) [PMID 19136632]; CSTF3 (DIP) [PMID 19136632]; DDX21 (BioGRID) [PMID 35271311]; DDX23 (BioGRID) [PMID 34079125]; DGCR8 (IntAct/BioGRID) [PMID 26496610]; DHX40 (BioGRID) [PMID 34079125]; DHX8 (BioGRID) [PMID 34079125]; DISC1 (IntAct) [PMID 29961565, 31413325]; DNAJB6 (BioGRID) [PMID 33957083]; DNAJC17 (BioGRID) [PMID 33957083]; DNAJC8 (BioGRID) [PMID 33957083]; DNAJC9 (BioGRID) [PMID 33957083]; DNMT3A (BioGRID) [PMID 21406692]; DNMT3B (BioGRID) [PMID 21406692]; EEF1AKMT3 (BioGRID) [PMID 33961781]; EFTUD2 (BioGRID) [PMID 28515276]; EHMT2 (IntAct) [PMID 29774127]; EIF4G3 (IntAct/BioGRID) [PMID 26496610]; ELL (IntAct/BioGRID) [PMID 26496610]; ELL2 (IntAct/BioGRID) [PMID 26496610].
CTR9 interacts with ELOA (IntAct/BioGRID) [PMID 24981860, 26496610, 27173435, 33298525]; ELOB (IntAct/BioGRID) [PMID 24981860, 26496610, 31253590]; ELOC (IntAct/BioGRID) [PMID 24981860, 26496610]; ELOF1 (BioGRID) [PMID 34108663]; EMC2 (BioGRID) [PMID 27342126]; EP300 (BioGRID) [PMID 33742100]; ERCC6 (BioGRID) [PMID 26030138]; ERGIC1 (IntAct/BioGRID) [PMID 26496610]; ESR1 (IntAct/BioGRID) [PMID 31527615]; ESR2 (BioGRID) [PMID 29509190]; FAM161A (IntAct/BioGRID) [PMID 26496610]; FGD6 (IntAct/BioGRID) [PMID 26496610]; FIP1L1 (DIP) [PMID 19136632]; FKBP15 (IntAct/BioGRID) [PMID 26496610]; FMR1 (IntAct) [PMID 32525608]; FN1 (IntAct/BioGRID/HPRD) [PMID 15174051, 26496610]; FOXK2 (IntAct/BioGRID) [PMID 26496610]; FUS (IntAct/BioGRID) [PMID 27460707, 29884807, 35271311]; FZR1 (BioGRID) [PMID 33306668]; G6PD (IntAct/BioGRID) [PMID 26496610]; GAR1 (IntAct/BioGRID) [PMID 26496610]; GRK2 (IntAct/BioGRID) [PMID 26496610]; H1-1 (BioGRID) [PMID 24360965]; H1-2 (BioGRID) [PMID 24360965]; H1-4 (IntAct/BioGRID) [PMID 28514442, 33961781].
CTR9 interacts with H2BC21 (BioGRID) [PMID 35271311]; H3C1 (BioGRID) [PMID 22451921]; H3C10 (BioGRID) [PMID 22451921]; H3C11 (BioGRID) [PMID 22451921]; H3C12 (BioGRID) [PMID 22451921]; H3C2 (BioGRID) [PMID 22451921]; H3C3 (BioGRID) [PMID 22451921]; H3C4 (BioGRID) [PMID 22451921]; H3C6 (BioGRID) [PMID 22451921]; H3C7 (BioGRID) [PMID 22451921]; H3C8 (BioGRID) [PMID 22451921]; H4C1 (BioGRID) [PMID 30804502]; H4C11 (BioGRID) [PMID 30804502]; H4C12 (BioGRID) [PMID 30804502]; H4C13 (BioGRID) [PMID 30804502]; H4C14 (BioGRID) [PMID 30804502]; H4C15 (BioGRID) [PMID 30804502]; H4C16 (BioGRID) [PMID 30804502]; H4C2 (BioGRID) [PMID 30804502]; H4C3 (BioGRID) [PMID 30804502]; H4C4 (BioGRID) [PMID 30804502]; H4C5 (BioGRID) [PMID 30804502]; H4C6 (BioGRID) [PMID 30804502]; H4C8 (BioGRID) [PMID 30804502]; H4C9 (BioGRID) [PMID 30804502].
CTR9 interacts with HASPIN (BioGRID) [PMID 33961781]; HECW2 (BioGRID) [PMID 24163370]; HMGA1 (BioGRID) [PMID 35271311]; HNRNPCL2 (BioGRID) [PMID 33961781]; HUNK (IntAct) [PMID 35914814]; IGHA1 (IntAct) [PMID 15174051]; IGHG1 (IntAct/HPRD) [PMID 15174051]; IGHM (IntAct/HPRD) [PMID 15174051]; IGKC (HPRD) [PMID 15174051]; INF2 (BioGRID) [PMID 33961781]; ING5 (IntAct/BioGRID) [PMID 26496610]; IWS1 (IntAct/BioGRID) [PMID 26344197, 26496610]; KLF16 (IntAct/BioGRID) [PMID 26496610]; KMT2A (IntAct/BioGRID) [PMID 20541477]; KMT2C (DIP) [PMID 19136632]; KRT1 (HPRD) [PMID 15174051]; KRT9 (HPRD) [PMID 15174051]; LARP7 (BioGRID) [PMID 29845934]; LEO1 (IntAct/DIP/BioGRID) [PMID 15632063, 15923622, 16024656, 18469135, 19136632, 20178742 and 8 more]; LMNA (IntAct/BioGRID) [PMID 29568061]; LYPD4 (IntAct/BioGRID) [PMID 28514442]; LYZL1 (IntAct/BioGRID) [PMID 28514442]; MAGEA9 (BioGRID) [PMID 33961781]; MAGEA9B (BioGRID) [PMID 33961781]; MAP1LC3B (BioGRID) [PMID 31006538].
CTR9 interacts with MAPKAP1 (IntAct/BioGRID) [PMID 26496610]; MBIP (IntAct/BioGRID) [PMID 26186194, 28514442, 33961781]; MINDY4 (BioGRID) [PMID 29795372]; MLLT3 (IntAct) [PMID 20541477]; MYC (IntAct/BioGRID) [PMID 21150319, 26687678, 29467282, 36424410]; MYH14 (BioGRID) [PMID 22863883]; MYLIP (IntAct/BioGRID) [PMID 28514442, 33961781]; NAF1 (BioGRID) [PMID 35831314]; NCAPH2 (IntAct/BioGRID) [PMID 28514442]; NDEL1 (IntAct/BioGRID) [PMID 26496610]; NEK9 (BioGRID) [PMID 36736316]; NEUROG3 (BioGRID) [PMID 33961781]; NFIC (IntAct/BioGRID) [PMID 26496610]; NFS1 (IntAct/BioGRID) [PMID 26496610]; NR2C2 (BioGRID) [PMID 30463901]; NTRK1 (BioGRID) [PMID 25921289]; NUPR1 (BioGRID) [PMID 32780723]; NXF1 (BioGRID) [PMID 22658674]; OR5H6 (HPRD) [PMID 15174051]; PAF1 (IntAct/DIP/BioGRID) [PMID 15923622, 16024656, 18469135, 19136632, 19410543, 20178742 and 11 more]; PAPPA (HPRD) [PMID 15174051]; PARP1 (BioGRID) [PMID 34079125, 35013556]; PLEKHA4 (BioGRID) [PMID 31091453]; PMS2 (IntAct/BioGRID) [PMID 26496610]; POLR1D (BioGRID) [PMID 35271311].
CTR9 interacts with POLR1E (BioGRID) [PMID 34079125]; POLR1G (BioGRID) [PMID 34079125]; POLR2A (IntAct/BioGRID) [PMID 16024656, 26496610, 26902284]; POLR2B (IntAct/BioGRID) [PMID 26496610]; POLR2C (IntAct/BioGRID) [PMID 18469135, 26496610]; POLR2D (IntAct/BioGRID) [PMID 26496610]; POLR2F (BioGRID) [PMID 35271311]; POLR2G (IntAct/BioGRID) [PMID 26496610]; PPP1R10 (IntAct/BioGRID) [PMID 26496610]; PPP2R5D (IntAct/BioGRID) [PMID 26496610]; PRKN (BioGRID) [PMID 35509820]; PRPF31 (BioGRID) [PMID 26496610]; PRSS23 (IntAct/BioGRID) [PMID 26496610]; PSMA5 (BioGRID) [PMID 34831298]; PTGES3 (BioGRID) [PMID 33961781]; PTPN11 (IntAct/BioGRID) [PMID 21726809, 27880917]; PTPN6 (BioGRID) [PMID 28675297, 35938192]; PXK (BioGRID) [PMID 33961781]; PYHIN1 (BioGRID) [PMID 28077445]; RABL6 (BioGRID) [PMID 22863883]; RAD18 (BioGRID) [PMID 31076518]; RBBP5 (DIP) [PMID 19136632]; RCCD1 (IntAct/BioGRID) [PMID 24981860]; RIGI (BioGRID) [PMID 32513696]; RIPK2 (BioGRID) [PMID 36736316].
CTR9 interacts with RPL12 (BioGRID) [PMID 22939629]; RPL27 (BioGRID) [PMID 35831314]; RPP30 (IntAct) [PMID 26496610]; RPP38 (IntAct/BioGRID) [PMID 26496610]; RPRD2 (IntAct/BioGRID) [PMID 26496610]; RPS23 (BioGRID) [PMID 35831314]; RTF1 (IntAct/BioGRID) [PMID 16024656, 18469135, 20178742, 22939629, 26344197, 35831314]; RUNX1 (HPRD) [PMID 15174051]; SEC63 (HPRD) [PMID 15632063]; SERF2 (BioGRID) [PMID 33961781]; SETDB1 (IntAct) [PMID 29774127]; SGO1 (BioGRID) [PMID 33961781]; SHMT2 (IntAct/BioGRID) [PMID 26496610]; SIRT6 (BioGRID) [PMID 34244565]; SKIC8 (IntAct/BioGRID) [PMID 16024656, 20178742, 20305087, 22451921, 24981860, 26344197 and 3 more]; SLX4 (BioGRID) [PMID 37071664]; SMAD9 (IntAct/BioGRID/HPRD) [PMID 15231748]; SNAPC4 (BioGRID) [PMID 33961781]; SNRPA (BioGRID) [PMID 35271311]; SNRPB (BioGRID) [PMID 35271311]; SNRPC (BioGRID) [PMID 35271311]; SNRPF (BioGRID) [PMID 35271311]; SOX2 (IntAct/BioGRID) [PMID 23667531]; SOX4 (BioGRID) [PMID 25969425]; SRP9 (BioGRID) [PMID 35271311].
CTR9 interacts with SSRP1 (BioGRID) [PMID 22939629, 35271311]; STAT3 (IntAct/BioGRID) [PMID 17911113]; STIP1 (BioGRID) [PMID 33239621]; SUGP1 (IntAct/BioGRID) [PMID 28514442]; SUMO2 (BioGRID) [PMID 32786267]; SUPT16H (BioGRID) [PMID 22939629, 26344197]; SUPT5H (IntAct/BioGRID) [PMID 26344197, 26496610, 35271311]; SUPT6H (IntAct/BioGRID) [PMID 26496610]; SYMPK (DIP) [PMID 19136632]; SYT2 (BioGRID) [PMID 33961781]; TACC2 (IntAct/BioGRID) [PMID 26496610]; TAOK3 (IntAct/BioGRID) [PMID 26496610]; TCEA1 (IntAct/BioGRID) [PMID 20178742]; TCEANC2 (IntAct/BioGRID) [PMID 28514442]; TIAM1 (HPRD) [PMID 15174051]; TIPARP (BioGRID) [PMID 35439318]; TJAP1 (IntAct/BioGRID) [PMID 26496610]; TMEM131 (IntAct/BioGRID) [PMID 26496610]; TOB1 (HPRD) [PMID 15632063]; TOP1 (BioGRID) [PMID 35271311]; TOX4 (IntAct/BioGRID) [PMID 26496610]; TRIM52 (BioGRID) [PMID 33961781]; TRIM67 (BioGRID) [PMID 36215168]; TULP2 (IntAct/BioGRID) [PMID 28514442, 33961781]; UBE2A (IntAct) [PMID 19410543].
CTR9 interacts with UBE2B (IntAct) [PMID 19410543]; UBE2E1 (IntAct/BioGRID) [PMID 16307923]; URI1 (IntAct) [PMID 15923622]; USP11 (BioGRID) [PMID 36490346]; VEZF1 (IntAct/BioGRID) [PMID 26496610]; XPO1 (BioGRID) [PMID 26673895]; YAF2 (IntAct/BioGRID) [PMID 28514442]; YWHAB (BioGRID) [PMID 35271311]; ZC3H18 (IntAct/BioGRID) [PMID 28514442, 29298432]; ZFP91 (IntAct/BioGRID) [PMID 26496610]; ZNF330 (BioGRID) [PMID 34079125]; ZRANB1 (BioGRID) [PMID 35944360].
CTR9 is in a complex with CDC73 (IntAct/CORUM) [PMID 14681455, 16307923, 20178742, 33811920]; LEO1 (IntAct/CORUM) [PMID 14681455, 16307923, 20178742, 33811920]; PAF1 (IntAct/CORUM) [PMID 14681455, 16307923, 20178742, 33811920]; RTF1 (IntAct) [PMID 14681455, 20178742, 33811920]; SKIC8 (IntAct/CORUM) [PMID 14681455, 16307923, 20178742, 33811920].